wogonin
Homo sapiens, Harmonizome dataset CTD Gene-Chemical Interactions

A dihydroxy- and monomethoxy-flavone in which the hydroxy groups are positioned at C-5 and C-7 and the methoxy group is at C-8. (Chemical Entities of Biological Interest Ontology, CHEBI_10043)

Link: http://ctdbase.org/detail.go?type=chem&acc=C085514
Set type: chemical
Association: gene-chemical associations by manual literature curation
Measurement: association by literature curation

Genes (31):
ALB, BAX, BCL2, CASP3, CAV1, CCNA2, CCND1, CDK2, CDK4, CDKN1B, CTNNB1, GFAP, GSK3B, IFNG, JUN, MAP2K1, MAP2K2, MAPK1, MAPK3, MAPK8, MAPK9, MMP2, MMP9, NAT1, NOS2,
PKM, PRKCI, PTGS2, RELA, SRC, TP53
